sedoheptulose-bisphosphatase activity
Aspergillus nidulans FGSC A4, Gene Ontology annotations

Catalysis of the reaction: sedoheptulose 1,7-bisphosphate + H2O = sedoheptulose 7-phosphate + phosphate.

Identifier: GO:0050278
Parent terms: is a phosphatase activity
Aspect: molecular function
Evidence codes: IBA biological aspect of ancestor; IEA electronic annotation

Genes annotated directly (1):
- ANIA_08720 (histidine phosphatase family protein): enables, IBA; IEA
